# Developmental delay with autism spectrum disorder and gait instability

Organism: Homo sapiens
Source: Orphanet rare diseases and associated genes

Developmental delay with autism spectrum disorder and gait instability is a rare, genetic, neurological disorder characterized by infant hypotonia and feeding difficulties, global development delay, mild to moderated intellectual disability, delayed independent ambulation, broad-based gait with arms upheld and flexed at the elbow with brisk walking or running, and limited language skills. Behavior patterns are highly variable and range from sociable and affectionate to autistic behavior.

Associated genes (1):
- HERC2 (HECT and RLD domain containing E3 ubiquitin protein ligase 2): disease-causing germline mutation(s) (loss of function), PMID:23065719 PMID:23243086

Identifier: ORPHA:329195
Parent terms: is a Rare disease with autism
